# mRNA 5'-diphosphatase activity

Organism: Nakaseomyces glabratus CBS 138
Source: Gene Ontology annotations
Aspect: molecular function
Evidence codes: IEA electronic annotation

Catalysis of the removal of a 5' terminal diphosphate from the 5'-triphosphate end of an mRNA, leaving a 5'-monophosphate end.

Genes annotated directly (1):
- CAGL0C01925g: enables, IEA

Identifier: GO:0034353
Parent terms: is a polynucleotide 5'-phosphatase activity; is a pyrophosphatase activity; is a catalytic activity, acting on RNA
